GO term: tRNA methylation
Species: Gallus gallus
Database: Gene Ontology annotations
Description: The posttranscriptional addition of methyl groups to specific residues in a tRNA molecule.
Identifier: GO:0030488
Parent terms: is a RNA methylation; is a tRNA modification
Child terms with annotated genes: tRNA nucleoside ribose methylation (3); tRNA N1-guanine methylation (2); tRNA N2-guanine methylation (1); tRNA C5-cytosine methylation (2); mitochondrial tRNA methylation (2); tRNA (guanine-N7)-methylation (1); tRNA C3-cytosine methylation (3)
Aspect: biological process
Evidence codes: IBA biological aspect of ancestor; IEA electronic annotation; ISS sequence or structural similarity

Genes annotated directly (8):
- ALKBH8 (alkB homolog 8, tRNA methyltransferase): involved in, IBA; IEA
- GTPBP3 (GTP binding protein 3 (mitochondrial)): involved in, IBA
- NSUN2 (NOP2/Sun RNA methyltransferase family member 2): involved in, IEA; ISS
- THUMPD3 (THUMP domain containing 3): involved in, IBA; IEA
- TYW3 (tRNA-yW synthesizing protein 3 homolog): involved in, IBA
- THUMPD2 (THUMP domain containing 2): involved in, IBA
- METTL2B (methyltransferase like 2B): involved in, IEA; ISS
- TRMT44 (tRNA methyltransferase 44 homolog (S. cerevisiae)): involved in, IBA; IEA

Genes annotated directly: involved in, IEA (6):
TRMT5, THADA, TRMT10A, METTL6, BCDIN3D, TRMT6

Genes annotated directly: involved in, IEA; IBA (4):
TARBP1, TRMT13, TRMT61A, TRMT61B

Further genes annotated to more specific terms (9):
DALRD3 FTSJ1 LOC416924 NSUN3 SARS1 TRMT10B TRMT10C TRMT1L WDR4
